Organism: Homo sapiens
Source: TISSUES (Jensen lab), knowledge channel; confidence from 1 to 5
Aspect: BrendaTissueOBO

Genes annotated directly: confidence 4, UniProtKB-RC (4):
CD47, RAMAC, TP53, TSHR

Term: BG-1 cell
Ovarian adenocarcinoma cell line.
Identifier: BTO:0000177
Parent terms: is a ovary adenocarcinoma cell line
